Organism: Homo sapiens
Source: miEAA, miRWalk GO mature

microRNAs (9):
hsa-miR-1-3p hsa-miR-10b-5p hsa-miR-132-3p hsa-miR-155-5p hsa-miR-21-5p hsa-miR-30a-3p hsa-miR-335-5p hsa-miR-484 hsa-miR-615-3p

microRNA set: GO0048311 mitochondrion distribution
